Set: HP_DECREASED_SERUM_ESTRADIOL
Species: Homo sapiens
Database: MSigDB 2026.2.Hs, Human Phenotype Ontology
Description: Decreased serum estradiol. A reduction below normal concentration of estradiol in the circulation. []
Exact source: HP:0008214

Members (59):
- AKT1 (AKT serine/threonine kinase 1)
- BAP1 (BRCA1 associated deubiquitinase 1)
- BMP15 (bone morphogenetic protein 15)
- BNC1 (basonuclin zinc finger protein 1)
- CTDP1 (CTD phosphatase 1)
- CYB5A (cytochrome b5 type A)
- CYP17A1 (cytochrome P450 family 17 subfamily A member 1)
- DCAF17 (DDB1 and CUL4 associated factor 17)
- DHH (desert hedgehog signaling molecule)
- DHX37 (DEAH-box helicase 37)
- ESR2 (estrogen receptor 2)
- FEZF1 (FEZ family zinc finger 1)
- FIGLA (folliculogenesis specific bHLH transcription factor)
- FOXL2 (forkhead box L2)
- FSHB (follicle stimulating hormone subunit beta)
- FSHR (follicle stimulating hormone receptor)
- GATA4 (GATA binding protein 4)
- GDF9 (growth differentiation factor 9)
- GNRH1 (gonadotropin releasing hormone 1)
- HROB (homologous recombination factor with OB-fold)
- KISS1 (KiSS-1 metastasis suppressor)
- LARS2 (leucyl-tRNA synthetase 2, mitochondrial)
- LEP (leptin)
- LEPR (leptin receptor)
- MAP3K1 (mitogen-activated protein kinase kinase kinase 1)
- MCM9 (minichromosome maintenance 9 homologous recombination repair factor)
- MGA (MAX dimerization protein MGA)
- MRPS22 (mitochondrial ribosomal protein S22)
- MSH4 (mutS homolog 4)
- NDNF (neuron derived neurotrophic factor)
- NF2 (NF2, moesin-ezrin-radixin like (MERLIN) tumor suppressor)
- NR0B1 (nuclear receptor subfamily 0 group B member 1)
- NR5A1 (nuclear receptor subfamily 5 group A member 1)
- NUP107 (nucleoporin 107)
- PDGFB (platelet derived growth factor subunit B)
- PIK3CA (phosphatidylinositol-4,5-bisphosphate 3-kinase catalytic subunit alpha)
- POLR3H (RNA polymerase III subunit H)
- POR (cytochrome p450 oxidoreductase)
- PSMC3IP (PSMC3 interacting protein)
- SEMA3A (semaphorin 3A)
- SMARCB1 (SWI/SNF related BAF chromatin remodeling complex subunit B1)
- SMARCE1 (SWI/SNF related BAF chromatin remodeling complex subunit E1)
- SMO (smoothened, frizzled class receptor)
- SOHLH1 (spermatogenesis and oogenesis specific basic helix-loop-helix 1)
- SOX9 (SRY-box transcription factor 9)
- SPIDR (scaffold protein involved in DNA repair)
- SRY (sex determining region Y)
- STAG3 (STAG3 cohesin complex component)
- SUFU (SUFU negative regulator of hedgehog signaling)
- SYCP2L (synaptonemal complex protein 2 like)
- TERT (telomerase reverse transcriptase)
- TP63 (tumor protein p63)
- TRAF7 (TNF receptor associated factor 7)
- VAMP7 (vesicle associated membrane protein 7)
- WT1 (WT1 transcription factor)
- WWOX (WW domain containing oxidoreductase)
- XRCC2 (X-ray repair cross complementing 2)
- ZFPM2 (zinc finger protein, FOG family member 2)
- ZSWIM7 (zinc finger SWIM-type containing 7)
